# neutral L-amino acid:sodium:chloride symporter activity

Organism: Bos taurus
Source: Gene Ontology annotations
Aspect: molecular function
Evidence codes: IEA electronic annotation

Enables the transfer of a solute or solutes from one side of a membrane to the other according to the reaction: neutral L-amino acid(out) + Na+(out) + Cl-(out) = neutral L-amino acid(in) + Na+(in)+ Cl-(in).

Genes annotated directly (1):
- E1BHC0: enables, IEA

Identifier: GO:0140931
Synonyms: neutral amino acid:sodium:chloride symporter activity
Parent terms: is a amino acid:sodium symporter activity; is a neutral L-amino acid transmembrane transporter activity; is a sodium:chloride symporter activity
